Organism: Xenopus tropicalis
Source: Alliance of Genome Resources disease annotations
Evidence codes: IEA electronic annotation

Associated genes (1):
- slc25a24 (solute carrier family 25 member 24): implicated via orthology, IEA based on SLC25A24 (Hsa)

Disease: Fontaine progeroid syndrome
A progeroid syndrome that is characterized by poor growth, abnormal skeletal features, and distinctive craniofacial features with sagging, thin skin, and decreased subcutaneous fat suggesting an aged appearance that is most pronounced in infancy and improves with time and that has material basis in heterozygous mutation in the SLC25A24 gene on chromosome 1p36.
Identifier: DOID:0051067
Synonyms: Congenital Progeroid Syndrome, Petty Type; CRANIOFACIAL DYSOSTOSIS, HYPERTRICHOSIS, HYPOPLASIA OF LABIA MAJORA, DENTAL AND EYE ANOMALIES, PATENT DUCTUS ARTERIOSUS, AND NORMAL INTELLIGENCE; Craniofacial dysostosis, patent ductus arteriosus, hypertrichosis, hypoplasia of labia majora, dental and eye anomalies; Fontaine Progeroid Syndrome; FPS; GCM syndrome
Parent terms: is a patent ductus arteriosus; is a progeria; is a hypertrichosis; is a Growth Disorders; is a Multiple Abnormalities; is a Craniofacial Abnormalities
